Organism: Homo sapiens
Source: Human Phenotype Ontology gene annotations

Genes with this phenotype in their diseases (248):
- ACTG2: Familial visceral myopathy (ORPHA:2604, occasional)
- AFF2: FRAXE intellectual disability (ORPHA:100973, frequent); FRAXE intellectual disability (OMIM:309548)
- AHI1: Joubert syndrome with ocular anomaly (ORPHA:220493, occasional); Isolated Joubert syndrome (ORPHA:475, occasional)
- ALG12: ALG12-CDG (ORPHA:79324, occasional)
- ALX4: Potocki-Shaffer syndrome (ORPHA:52022, very frequent)
- ANKH: craniometaphyseal dysplasia, autosomal dominant (OMIM:123000, 1/1)
- ANKRD11: KBG syndrome (OMIM:148050, 5/7); KBG syndrome (ORPHA:2332, frequent)
- ARL13B: Isolated Joubert syndrome (ORPHA:475, occasional)
- ARL3: Isolated Joubert syndrome (ORPHA:475, occasional)
- ARL6: Bardet-Biedl syndrome (ORPHA:110, occasional)
- ARMC9: Isolated Joubert syndrome (ORPHA:475, occasional)
- ARVCF (ARVCF delta catenin family member): 22q11.2 deletion syndrome (ORPHA:567, very frequent)
- ARX (aristaless related homeobox): X-linked lissencephaly with abnormal genitalia (OMIM:300215)
- ASH1L: intellectual developmental disorder, autosomal dominant 52 (OMIM:617796, 1/1)
- ASPH: facial dysmorphism-lens dislocation-anterior segment abnormalities-spontaneous filtering blebs syndrome (OMIM:601552, 13/13)
- ASXL3: Bainbridge-Ropers syndrome (OMIM:615485, 3/12); Bainbridge-Ropers syndrome (ORPHA:352577, occasional)
- ATIC: AICA-ribosiduria (OMIM:608688, 1/1)
- ATPAF2: mitochondrial complex V (ATP synthase) deficiency, nuclear type 1 (OMIM:604273, 1/1)
- B9D1: Isolated Joubert syndrome (ORPHA:475, occasional)
- B9D2: Isolated Joubert syndrome (ORPHA:475, occasional)
- BBIP1: Bardet-Biedl syndrome (ORPHA:110, occasional)
- BBS1: Bardet-Biedl syndrome (ORPHA:110, occasional)
- BBS10: Bardet-Biedl syndrome (ORPHA:110, occasional)
- BBS12: Bardet-Biedl syndrome (ORPHA:110, occasional)
- BBS2: Bardet-Biedl syndrome (ORPHA:110, occasional)
- BBS4: Bardet-Biedl syndrome (ORPHA:110, occasional)
- BBS5: Bardet-Biedl syndrome (ORPHA:110, occasional)
- BBS7: Bardet-Biedl syndrome (ORPHA:110, occasional)
- BBS9: Bardet-Biedl syndrome (ORPHA:110, occasional)
- BCL11A: 2p15p16.1 microdeletion syndrome (ORPHA:261349, very frequent)
- BCOR: Oculofaciocardiodental syndrome (ORPHA:2712, frequent); microphthalmia, syndromic 2 (OMIM:300166, 8/11)
- BCR: Distal 22q11.2 microdeletion syndrome (ORPHA:261330, occasional)
- BICRA: Coffin-Siris syndrome 12 (OMIM:619325, 5/12)
- BORCS8: neurodegeneration, infantile-onset, with optic atrophy and brain abnormalities (OMIM:620987, 1/4)
- BRCA1: Fanconi anemia, complementation group S (OMIM:617883, 1/1)
- CASK: syndromic X-linked intellectual disability Najm type (OMIM:300749)
- CBY1: Isolated Joubert syndrome (ORPHA:475, occasional)
- CC2D2A: Joubert syndrome with oculorenal defect (ORPHA:2318, occasional); Joubert syndrome with hepatic defect (ORPHA:1454, occasional)
- CDC42BPB (CDC42 binding protein kinase beta): Chilton-Okur-Chung neurodevelopmental syndrome (OMIM:619841, 2/14)
- CDK13: congenital heart defects, dysmorphic facial features, and intellectual developmental disorder (OMIM:617360, 1/7)
- CENPF: Stromme syndrome (OMIM:243605)
- CEP104: Isolated Joubert syndrome (ORPHA:475, occasional)
- CEP120 (centrosomal protein 120): Joubert syndrome with ocular anomaly (ORPHA:220493, occasional); Isolated Joubert syndrome (ORPHA:475, occasional)
- CEP152: Seckel syndrome 5 (OMIM:613823)
- CEP19: Bardet-Biedl syndrome (ORPHA:110, occasional)
- CEP290: Bardet-Biedl syndrome (ORPHA:110, occasional); Joubert syndrome with oculorenal defect (ORPHA:2318, occasional)
- CEP295: Seckel syndrome 11 (OMIM:620767, 4/4)
- CEP41 (centrosomal protein 41): Joubert syndrome with ocular anomaly (ORPHA:220493, occasional); Isolated Joubert syndrome (ORPHA:475, occasional)
- CFAP418: Bardet-Biedl syndrome (ORPHA:110, occasional)
- CHD5: parenti-mignot neurodevelopmental syndrome (OMIM:619873, 3/16)
- CKAP2L: Filippi syndrome (ORPHA:3255, very frequent)
- CLIC2: X-linked intellectual disability-cardiomegaly-congestive heart failure syndrome (ORPHA:324410, occasional)
- COLEC11: 3MC syndrome 2 (OMIM:265050)
- COMT: 22q11.2 deletion syndrome (ORPHA:567, very frequent)
- COX4I1: mitochondrial complex IV deficiency, nuclear type 16 (OMIM:619060, 1/1)
- CPLANE1: Isolated Joubert syndrome (ORPHA:475, occasional); Orofaciodigital syndrome type 6 (ORPHA:2754, occasional)
- CRKL: Distal 22q11.2 microdeletion syndrome (ORPHA:261330, occasional)
- CSPP1: Isolated Joubert syndrome (ORPHA:475, occasional)
- CTCF: CTCF-related neurodevelopmental disorder (OMIM:615502, 2/46)
- DCAF17: Woodhouse-Sakati syndrome (OMIM:241080, occasional)
- DHPS: neurodevelopmental disorder with seizures and speech and walking impairment (OMIM:618480, 1/5)
- DOCK7: developmental and epileptic encephalopathy, 23 (OMIM:615859, 1/3); Early-onset epileptic encephalopathy-cortical blindness-intellectual disability-facial dysmorphism syndrome (ORPHA:411986, occasional)
- DYRK1A: Intellectual disability syndrome due to a DYRK1A point mutation (ORPHA:464311, occasional); DYRK1A-related intellectual disability syndrome due to 21q22.13q22.2 microdeletion (ORPHA:268261, frequent); DYRK1A-related intellectual disability syndrome (OMIM:614104, 1/2)
- EBF3 (EBF transcription factor 3): hypotonia, ataxia, and delayed development syndrome (OMIM:617330, 6/8); Distal deletion 10q syndrome (ORPHA:96148, occasional)
- EBP: MEND syndrome (ORPHA:401973, frequent); MEND syndrome (OMIM:300960, 1/1)
- ECE1: Hirschsprung disease, cardiac defects, and autonomic dysfunction (OMIM:613870, 1/1)
- EDN3: Waardenburg-Shah syndrome (ORPHA:897, frequent)
- EDNRB: Waardenburg-Shah syndrome (ORPHA:897, frequent)
- ELFN1: Dursun-Ozgul neurodevelopmental syndrome (OMIM:621344, 6/7)
- ERCC1: cerebrooculofacioskeletal syndrome 4 (OMIM:610758, 1/1)
- ERCC6: cerebrooculofacioskeletal syndrome 1 (OMIM:214150); Cockayne syndrome type 2 (OMIM:133540, 3/3)
- EXOSC5 (exosome component 5): cerebellar ataxia, brain abnormalities, and cardiac conduction defects (OMIM:619576, 1/2)
- EXT2: Potocki-Shaffer syndrome (ORPHA:52022, very frequent)
- FAM149B1: Orofaciodigital syndrome type 6 (ORPHA:2754, occasional)
- FBN1: progeroid and marfanoid aspect-lipodystrophy syndrome (OMIM:616914, 1/1)
- FBXO11: intellectual developmental disorder with dysmorphic facies and behavioral abnormalities (OMIM:618089, 1/20)
- FGFR2: Beare-Stevenson cutis gyrata syndrome (OMIM:123790, 1/1); Saethre-Chotzen syndrome (ORPHA:794, frequent)
- FGFR3: Saethre-Chotzen syndrome (ORPHA:794, frequent)
- GALNT2: congenital disorder of glycosylation, type iit (OMIM:618885)
- GATA4: 8p23.1 microdeletion syndrome (ORPHA:251071, occasional)
- GJA5: chromosome 1q21.1 deletion syndrome (OMIM:612474, 3/21)
- GJA8: chromosome 1q21.1 deletion syndrome (OMIM:612474, 3/21)
- GP1BB: 22q11.2 deletion syndrome (ORPHA:567, very frequent)
- GPC4: Keipert syndrome (ORPHA:2662, very frequent)
- H4C9: Tessadori-Van Haaften neurodevelopmental syndrome 4 (OMIM:619951, 1/3)
- HDAC8 (histone deacetylase 8): Cornelia de Lange syndrome 5 (OMIM:300882, 4/5)
- HERC1: macrocephaly, dysmorphic facies, and psychomotor retardation (OMIM:617011, 2/2); Megalencephaly-severe kyphoscoliosis-overgrowth syndrome (ORPHA:457359, occasional)
- HIRA: 22q11.2 deletion syndrome (ORPHA:567, very frequent)
- HIVEP2: intellectual developmental disorder, autosomal dominant 43 (OMIM:616977, 1/6)
- HMGA2: 12q14 microdeletion syndrome (ORPHA:94063, occasional)
- HNRNPK: Au-Kline syndrome (OMIM:616580, 1/2)
- HSPG2: Schwartz-Jampel syndrome (ORPHA:800, frequent)
- HYLS1 (HYLS1 centriolar and ciliogenesis associated): Isolated Joubert syndrome (ORPHA:475, occasional)
- IFT172: Bardet-Biedl syndrome (ORPHA:110, occasional)
- IFT27: Bardet-Biedl syndrome (ORPHA:110, occasional)
- IFT57: orofaciodigital syndrome 18 (OMIM:617927)
- IFT74: Isolated Joubert syndrome (ORPHA:475, occasional); Bardet-Biedl syndrome (ORPHA:110, occasional)
- IGBP1: corpus callosum, agenesis of, with impaired intellectual development, ocular coloboma, and micrognathia (OMIM:300472, 1/2); Corpus callosum agenesis-intellectual disability-coloboma-micrognathia syndrome (ORPHA:52055, frequent)
- IKZF2: ICHAD syndrome (OMIM:621234, 1/1)
- INPP5E: Joubert syndrome with ocular anomaly (ORPHA:220493, occasional); Isolated Joubert syndrome (ORPHA:475, occasional); Joubert syndrome with hepatic defect (ORPHA:1454, occasional)
- INSR: Rabson-Mendenhall syndrome (ORPHA:769, occasional)
- IPO8: VISS syndrome (OMIM:619472, 1/9)
- JMJD1C: 22q11.2 deletion syndrome (ORPHA:567, very frequent)
- KANSL1: Koolen-de Vries syndrome (OMIM:610443)
- KAT6A: KAT6-related intellectual disability-craniofacial anomalies-cardiac defects syndrome (ORPHA:457193, very frequent); autosomal dominant intellectual disability-craniofacial anomalies-cardiac defects syndrome (OMIM:616268, 4/13)
- KAT6B: genitopatellar syndrome (OMIM:606170, 5/19); Genitopatellar syndrome (ORPHA:85201, very frequent)
- KAT8: Li-Ghorbani-Weisz-Hubshman syndrome (OMIM:618974, 1/9)
- KATNIP (katanin interacting protein): Isolated Joubert syndrome (ORPHA:475, occasional)
- KDM5B: intellectual developmental disorder, autosomal recessive 65 (OMIM:618109, 1/3)
- KDM5C: intellectual developmental disorder, X-linked, syndromic, Claes-Jensen type (OMIM:300534, 2/6); KDM5C-related syndromic X-linked intellectual disability (ORPHA:85279, occasional)
- KDM6B: neurodevelopmental disorder with coarse facies and mild distal skeletal abnormalities (OMIM:618505, 7/15)
- KIAA0586: Isolated Joubert syndrome (ORPHA:475, occasional)
- KIAA0753: Isolated Joubert syndrome (ORPHA:475, occasional); Orofaciodigital syndrome type 6 (ORPHA:2754, occasional)
- KIF7: Orofaciodigital syndrome type 6 (ORPHA:2754, occasional)
- KIFBP: Goldberg-Shprintzen syndrome (OMIM:609460)
- LEMD3: 12q14 microdeletion syndrome (ORPHA:94063, occasional)
- LMNB1: microcephaly 26, primary, autosomal dominant (OMIM:619179, 1/7)
- LRRC7: autosomal dominant intellectual developmental disorder 77 (OMIM:621415, 2/2)
- LZTFL1: Bardet-Biedl syndrome (ORPHA:110, occasional)
- MAPK1: Distal 22q11.2 microdeletion syndrome (ORPHA:261330, occasional)
- MECP2 (methyl-CpG binding protein 2): intellectual developmental disorder, X-linked, syndromic, Lubs type (OMIM:300260, 1/7)
- MED12: Lujan-Fryns syndrome (ORPHA:776, frequent); intellectual developmental disorder, X-linked, syndromic, Lujan-Fryns type (OMIM:309520)
- MED12L: Nizon-Isidor syndrome (OMIM:618872, 2/7)
- MED13: intellectual developmental disorder 61 (OMIM:618009)
- MEIS2: Cleft palate-congenital heart defect-intellectual disability syndrome due to 15q14 microdeletion (ORPHA:261190, occasional)
- MGAT2: MGAT2-congenital disorder of glycosylation (OMIM:212066)
- MIA3: odontochondrodysplasia 2 with hearing loss and diabetes (OMIM:619269, 4/4)
- MITF: Waardenburg-Shah syndrome (ORPHA:897, frequent)
- MKKS: Bardet-Biedl syndrome (ORPHA:110, occasional)
- MKS1: Joubert syndrome with ocular anomaly (ORPHA:220493, occasional); Isolated Joubert syndrome (ORPHA:475, occasional); Bardet-Biedl syndrome (ORPHA:110, occasional)
- NBN: Nijmegen breakage syndrome (ORPHA:647, very frequent)
- NDE1: NDE1-related microhydranencephaly (OMIM:605013, 2/2)
- NEXMIF: X-linked intellectual disability, Cantagrel type (OMIM:300912, 1/1)
- NFASC: neurodevelopmental disorder with central and peripheral motor dysfunction (OMIM:618356)
- NHS: Nance-Horan syndrome (OMIM:302350); Nance-Horan syndrome (ORPHA:627, very frequent)
- NONO (non-POU domain containing octamer binding): Macrocephaly-intellectual disability-left ventricular non compaction syndrome (ORPHA:466791, frequent)
- NPHP1: Joubert syndrome with renal defect (ORPHA:220497, occasional); Bardet-Biedl syndrome (ORPHA:110, occasional)
- NR2F1: Optic atrophy-intellectual disability syndrome (ORPHA:401777, occasional); Bosch-Boonstra-Schaaf optic atrophy syndrome (OMIM:615722, 1/6)
- NSDHL: CK syndrome (ORPHA:251383, very frequent); CK syndrome (OMIM:300831)
- NSUN2: intellectual developmental disorder, autosomal recessive 5 (OMIM:611091, occasional)
- OFD1: Isolated Joubert syndrome (ORPHA:475, occasional); Orofaciodigital syndrome type 6 (ORPHA:2754, occasional)
- ORC6: Meier-Gorlin syndrome 3 (OMIM:613803)
- OTUD6B (OTU deubiquitinase 6B): intellectual developmental disorder with dysmorphic facies, seizures, and distal limb anomalies (OMIM:617452, 5/12); Early-onset seizures-distal limb anomalies-facial dysmorphism-global developmental delay syndrome (ORPHA:505237, frequent)
- PAK3: intellectual developmental disorder, X-linked 30 (OMIM:300558, 5/5)
- PAX3: Waardenburg syndrome type 3 (OMIM:148820, 2/2)
- PCDHGC4: neurodevelopmental disorder with poor growth and skeletal anomalies (OMIM:619880, 7/19)
- PCNT: microcephalic osteodysplastic primordial dwarfism type II (OMIM:210720)
- PDE6D: Isolated Joubert syndrome (ORPHA:475, occasional); Orofaciodigital syndrome type 6 (ORPHA:2754, occasional)
- PDGFRB: acroosteolysis-keloid-like lesions-premature aging syndrome (OMIM:601812)
- PGAP2: Hyperphosphatasia-intellectual disability syndrome (ORPHA:247262, occasional)
- PGAP3: Hyperphosphatasia-intellectual disability syndrome (ORPHA:247262, occasional)
- PHF21A: Potocki-Shaffer syndrome (ORPHA:52022, very frequent)
- PIBF1: Isolated Joubert syndrome (ORPHA:475, occasional)
- PIGL: Hyperphosphatasia-intellectual disability syndrome (ORPHA:247262, occasional)
- PIGO: Hyperphosphatasia-intellectual disability syndrome (ORPHA:247262, occasional)
- PIGV: Hyperphosphatasia-intellectual disability syndrome (ORPHA:247262, occasional)
- PIGW (phosphatidylinositol glycan anchor biosynthesis class W): Hyperphosphatasia-intellectual disability syndrome (ORPHA:247262, occasional)
- PIGY: Hyperphosphatasia-intellectual disability syndrome (ORPHA:247262, occasional)
- PMM2: PMM2-CDG (ORPHA:79318, occasional)
- POLR1A: Burn-McKeown syndrome (ORPHA:1200, frequent)
- PRKD1: congenital heart defects and ectodermal dysplasia (OMIM:617364, 1/3)
- PUM1: neurodevelopmental disorder with motor abnormalities, seizures, and facial dysmorphism (OMIM:620719, 1/5)
- RAB3GAP2: Warburg micro syndrome 2 (OMIM:614225, 1/1)
- RAC1: intellectual developmental disorder, autosomal dominant 48 (OMIM:617751); Microcephaly-corpus callosum and cerebellar vermis hypoplasia-facial dysmorphism-intellectual disability syndrome (ORPHA:500159, occasional)
- RAP1B: thrombocytopenia 11 with multiple congenital anomalies and dysmorphic facies (OMIM:620654, 1/5)
- RARS2: pontocerebellar hypoplasia type 6 (OMIM:611523)
- RB1: Monosomy 13q14 syndrome (ORPHA:1587, very frequent)
- RBSN: congenital myelofibrosis with anemia, neutropenia, developmental delay, and ocular abnormalities (OMIM:620939, 1/3); Kariminejad neurodevelopmental syndrome (OMIM:620937, 3/3)
- RECQL (RecQ like helicase): RECON progeroid syndrome (OMIM:620370, 1/3)
- RECQL4 (RecQ like helicase 4): Baller-Gerold syndrome (OMIM:218600); Baller-Gerold syndrome (ORPHA:1225, occasional)
- REL: 2p15p16.1 microdeletion syndrome (ORPHA:261349, very frequent)
- RELN: Norman-Roberts syndrome (OMIM:257320)
- RLIM: intellectual disability, X-linked 61 (OMIM:300978)
- RNU4-2: neurodevelopmental disorder with hypotonia, brain anomalies, distinctive facies, and absent language (OMIM:620851, 2/50)
- RPGRIP1L: Joubert syndrome with renal defect (ORPHA:220497, occasional); Joubert syndrome with hepatic defect (ORPHA:1454, occasional)
- RREB1: 22q11.2 deletion syndrome (ORPHA:567, very frequent)
- RTTN: Microcephalic cortical malformations-short stature due to RTTN deficiency (ORPHA:468631, occasional)
- SATB2: chromosome 2q32-q33 deletion syndrome (OMIM:612313); SATB2-associated syndrome due to a chromosomal rearrangement (ORPHA:251028, frequent); 2q32q33 deletion syndrome (ORPHA:251019, frequent)
- SCAPER (S-phase cyclin A associated protein in the ER): Bardet-Biedl syndrome (ORPHA:110, occasional)
- SCLT1 (sodium channel and clathrin linker 1): Bardet-Biedl syndrome (ORPHA:110, occasional)
- SCUBE3: short stature, facial dysmorphism, and skeletal anomalies with or without cardiac anomalies 2 (OMIM:619184, 13/15)
- SDCCAG8: Bardet-Biedl syndrome (ORPHA:110, occasional)
- SEC23A: craniolenticulosutural dysplasia (OMIM:607812, 4/4); Craniolenticulosutural dysplasia (ORPHA:50814, very frequent)
- SEC24C: 22q11.2 deletion syndrome (ORPHA:567, very frequent)
- SEPHS1: Ververi-Brady syndrome 2 (OMIM:621325, 1/5)
- SF3B4: Nager acrofacial dysostosis (OMIM:154400); Acrofacial dysostosis, Rodríguez type (ORPHA:1788, very frequent)
- SH2B1: Distal 16p11.2 microdeletion syndrome (ORPHA:261222, very frequent)
- SIN3A (SIN3 transcription regulator family member A): chromosome 15q24 deletion syndrome (OMIM:613406, 1/11); 15q24 microdeletion syndrome (ORPHA:94065, occasional)
- SMAD4: Myhre syndrome (OMIM:139210)
- SMC1A: Cornelia de Lange syndrome 2 (OMIM:300590)
- SMS: intellectual developmental disorder, X-linked, syndromic, Snyder-Robinson type (OMIM:309583, 2/2); X-linked intellectual disability, Snyder type (ORPHA:3063, occasional)
- SNAP29: CEDNIK syndrome (ORPHA:66631, very frequent)
- SOX10: Waardenburg-Shah syndrome (ORPHA:897, frequent); Peripheral demyelinating neuropathy-central dysmyelinating leukodystrophy-Waardenburg syndrome-Hirschsprung disease (ORPHA:163746, frequent)
- SOX18 (SRY-box transcription factor 18): hypotrichosis-lymphedema-telangiectasia-renal defect syndrome (OMIM:137940)
- SPECC1L: SPECC1L-related hypertelorism syndrome (ORPHA:1519, very frequent)
- SPEN: Radio-Tartaglia syndrome (OMIM:619312, 2/32)
- SPOP: neurodevelopmental disorder with microcephaly and dysmorphic facies (OMIM:618828, 1/2); Nabais Sa-de Vries Syndrome, Type 2 (OMIM:618829, 2/5)
- SPRED2: Noonan syndrome 14 (OMIM:619745, 4/4)
- SPRTN: progeroid features-hepatocellular carcinoma predisposition syndrome (OMIM:616200)
- SRCAP: Floating-Harbor syndrome (OMIM:136140, 1/1)
- STAG1: STAG1-related intellectual disability-facial dysmorphism-gastroesophageal reflux syndrome (ORPHA:502434, frequent); intellectual developmental disorder, autosomal dominant 47 (OMIM:617635, 7/17)
- SUFU: Isolated Joubert syndrome (ORPHA:475, occasional)
- TAF4: intellectual developmental disorder, autosomal dominant 73 (OMIM:620450, 4/4)
- TAF6: Alazami-Yuan syndrome (OMIM:617126)
- TBC1D20: Warburg micro syndrome 4 (OMIM:615663, 2/7)
- TBCK: hypotonia, infantile, with psychomotor retardation and characteristic facies 3 (OMIM:616900, 5/7)
- TBX1: 22q11.2 deletion syndrome (ORPHA:567, very frequent)
- TCF4: Pitt-Hopkins syndrome (ORPHA:2896, very frequent)
- TCTN1: Isolated Joubert syndrome (ORPHA:475, occasional)
- TCTN2: Isolated Joubert syndrome (ORPHA:475, occasional)
- TCTN3: Isolated Joubert syndrome (ORPHA:475, occasional); Orofaciodigital syndrome type 6 (ORPHA:2754, occasional)
- TEFM: combined oxidative phosphorylation deficiency 58 (OMIM:620451, 1/7)
- TGFB3: Rienhoff syndrome (OMIM:615582, 1/1)
- TLK2: intellectual developmental disorder, autosomal dominant 57 (OMIM:618050)
- TMEM138 (transmembrane protein 138): Joubert syndrome with oculorenal defect (ORPHA:2318, occasional)
- TMEM216: Joubert syndrome with oculorenal defect (ORPHA:2318, occasional); Orofaciodigital syndrome type 6 (ORPHA:2754, occasional)
- TMEM218: Isolated Joubert syndrome (ORPHA:475, occasional)
- TMEM231: Joubert syndrome with oculorenal defect (ORPHA:2318, occasional); Orofaciodigital syndrome type 6 (ORPHA:2754, occasional)
- TMEM237: Joubert syndrome with renal defect (ORPHA:220497, occasional); Isolated Joubert syndrome (ORPHA:475, occasional); Joubert syndrome 14 (OMIM:614424); 1 more
- TMEM67: Isolated Joubert syndrome (ORPHA:475, occasional); Joubert syndrome with hepatic defect (ORPHA:1454, occasional)
- TNPO2: intellectual developmental disorder with hypotonia, impaired speech, and dysmorphic facies (OMIM:619556)
- TOGARAM1: Isolated Joubert syndrome (ORPHA:475, occasional)
- TOMM7: Garg-Mishra progeroid syndrome (OMIM:620601, 1/1)
- TOPORS: Orofaciodigital syndrome type 6 (ORPHA:2754, occasional)
- TP63: ADULT syndrome (ORPHA:978, occasional)
- TRIM32: Bardet-Biedl syndrome (ORPHA:110, occasional)
- TRIO: intellectual developmental disorder, autosomal dominant 63, with macrocephaly (OMIM:618825, 1/7)
- TRRAP: developmental delay with or without dysmorphic facies and autism (OMIM:618454)
- TTC8: Bardet-Biedl syndrome (ORPHA:110, occasional)
- TWIST1: Saethre-Chotzen syndrome (ORPHA:794, frequent)
- TXNL4A: choanal atresia-hearing loss-cardiac defects-craniofacial dysmorphism syndrome (OMIM:608572, 13/14); Burn-McKeown syndrome (ORPHA:1200, frequent)
- UFD1: 22q11.2 deletion syndrome (ORPHA:567, very frequent)
- UGGT1: Congenital disorder of glycosylation, type IICC (OMIM:621381, 3/3)
- UNC80: hypotonia, infantile, with psychomotor retardation and characteristic facies 2 (OMIM:616801)
- UPF3B: intellectual developmental disorder, X-linked, syndromic 14 (OMIM:300676, 6/11); Lujan-Fryns syndrome (ORPHA:776, frequent)
- VPS13B: Cohen syndrome (OMIM:216550); Cohen syndrome (ORPHA:193, very frequent)
- WARS1: neurodevelopmental disorder with microcephaly and speech delay, with or without brain abnormalities (OMIM:620317, 2/3)
- WBP4: NEURODEVELOPMENTAL DISORDER WITH HYPOTONIA, FEEDING DIFFICULTIES, FACIAL DYSMORPHISM, AND BRAIN ABNORMALITIES (OMIM:620852, 1/7)
- WDPCP: Bardet-Biedl syndrome (ORPHA:110, occasional)
- WDR37: neurooculocardiogenitourinary syndrome (OMIM:618652, 5/5)
- XPO1: 2p15p16.1 microdeletion syndrome (ORPHA:261349, very frequent)
- XRCC4 (X-ray repair cross complementing 4): short stature, microcephaly, and endocrine dysfunction (OMIM:616541)
- ZDHHC9: Lujan-Fryns syndrome (ORPHA:776, frequent)
- ZMIZ1: neurodevelopmental disorder with dysmorphic facies and distal skeletal anomalies (OMIM:618659)
- ZNF335 (zinc finger protein 335): microcephalic primordial dwarfism due to ZNF335 deficiency (OMIM:615095)
- ZNF423: Joubert syndrome with oculorenal defect (ORPHA:2318, occasional)
- ZNF526: Dentici-Novelli neurodevelopmental syndrome (OMIM:619877, 1/5)
- ZNF699: DEGCAGS syndrome (OMIM:619488, 2/13)

Genes in whose patients this phenotype was looked for and not seen (2):
- ATXN7L3 (ataxin 7 like 3): Harel-Tora neurodevelopmental syndrome (OMIM:621377, 0/9)
- SMC3 (structural maintenance of chromosomes 3): Cornelia de Lange syndrome 3 (OMIM:610759, 0/1)

Phenotype: Prominent nasal bridge
Anterior positioning of the nasal root in comparison to the usual positioning for age.
Identifier: HP:0000426
Synonyms: Elevated nasal bridge; High nasal bridge; Prominent bridge of nose; Prominent nasal root; Protruding bridge of nose; Protruding nasal bridge
Parent terms: is a Abnormal nasal bridge morphology
